# ERG (ETS transcription factor ERG)

Organism: Homo sapiens
Source: ChEA3 tissue library, liver
Content: genes co-expressed with the factor in samples of this tissue

Co-expressed genes (300):
CD34, RPS3AP43, CALCRL, BMX, CD93, CLEC14A, FGF16, ZNF521, PREX2, AFAP1L1, S1PR1, RPL15P4, SPINK2, NRIP1, CENPCP1, RPL35AP31, CCDC171, LRRC70, AC010731.6, IGLL1, RPL6P29, CNTRL, BEND4, ATP8B4, ARHGEF6,
RFX7, CDH5, GRAP, ETV6, ECSCR, CRYGD, VPREB1, CCNL2P1, PDE1B, PURG, TIE1, MMRN2, RP11-262D11.2, RP11-111F5.2, FLT3, MTND2P5, AC254944.1, FGD5, FCHSD2, TTC21A, EML1, POU4F3, MTRNR2L10, PLN, FLI1,
CTD-2287O16.1, RP11-525E9.1, HECW2, KLHL3, FLT1, BCL11A, STK32B, PECAM1, ACVRL1, APOOL, TSEN15P2, RP11-1134I14.6, RP11-170N16.2, MYCT1, MTND2P6, BCL6B, TAS2R40, TRAV29DV5, MEIKIN, RP11-157G21.2, RP11-144G6.13, CD1E, GPM6A, ASB10, TRAV38-2DV8,
CALN1, RBM43P1, ZNF302, BTF3P15, HTR1F, RP11-38C17.1, TMTC3, FCGR1CP, LAMA4, AGGF1P1, CTD-2182N23.1, PNMA8B, ROBO4, ADGRL4, NPR3, ANKRD36C, TEK, CIB3, OR2L8, FGD5P1, AGGF1P2, IGHEP2, CYP27C1, RP11-325O24.5, PDE6G,
RASIP1, RP11-561N12.1, MMRN1, NFATC2, PIK3CA, HNRNPCP6, EGFL7, MCAM, GIMAP8, RP11-345J4.1, HTR1B, ANGPT2, SETP11, XXBAC-BPG541D20.6, CLLU1-AS1, LTV1P1, IGKV1-13, KCNA1, SHE, RP3-395C13.1, EMCN, MFAP1P1, RGS5, RP11-318A15.7, CARD8,
AC019181.3, RP11-615I2.3, DOCK10, RASSF2, RP11-403D15.1, RP11-757O6.7, TAF1L, HOXA9, TRAV13-2, KCNQ5, RASGRP3, OR2L3, KCNAB1, BTF3P8, RAPGEF3, PTPRB, OR51E1, ZNF557, RP11-451J24.1, CLCN1, APLN, HOXA2, SLFN11, RP11-551G24.2, SINHCAFP1,
RPS2P24, MRPS31P2, VWF, ZNF280C, GRIK5, RP11-57G10.1, NOD1, IQCF1, HSPD1P16, REM1, FHL3, PRSS57, CTD-2576D5.2, SHROOM4, TNRC18P2, CTD-3107M8.2, RP11-655M14.4, EPB41L3, ZNF81, UVRAG, MTCYBP16, ARAP3, CRIM1, PPM1F, EFCAB6,
LCMT2, MLKL, DCHS1, HLA-DRB7, FBXL9P, ACTRT1, RP11-34P1.2, ELAVL4, TRBV23-1, XXBAC-BCX360G3.2, XXBAC-BPG554J19.2, MTRNR2L11, HOXA6, RP11-113C12.8, AKAP12, FAM124B, RP11-460B17.1, RP11-57K17.1, TCF4, PCDH10, IL33, RP11-34E5.4, CR2, RPL7P13, RNF17,
GAPT, CIPC, HHIP, STARD9, CRYBG3, SELL, PLOD2, POGLUT3, SOX7, SPOCK1, OR2D2, RHOJ, THEMIS, ELK3, WDFY4, CTD-2165H16.3, SYNE1, RBBP8P1, RP11-302M6.4, OR2BH1P, RPL5P11, PTX3, CIITA, KBTBD12, SERPINE1,
RPL7AP73, SCARF1, LPAR6, HSF5, TRAF5, ADAMTS18, CERKL, USP17L7, SRGN, KB-1517D11.2, TYR, ALKAL1, ENG, SASH1, ATP5PBP3, MEF2C, SNURFL, TRBV6-4, RP11-758N13.3, RP11-851M3.1, BP-21201H5.1, AKT3, TFEC, ARL5C, DNAH8,
AC018865.5, TLR4, MTND4LP5, R3HDM2P1, RP11-292B8.2, CTC-232P5.4, RPL3P10, RPL19P21, SNRK, DNMT3A, NEPNP, ESM1, AC083873.4, MYADML, ARHGAP31, PNMA2, RP11-244H3.4, DENND5A, HTR3C, RFTN2, SPATA4, ZNF184, CEP170, RP11-777B9.1, ZDHHC13,
MTAPP2, NDUFAF4P1, SLC32A1, ARHGEF33, RPSAP44, ZNF93, DGKE, KMT2A, RP11-489M13.1, CD6, EFEMP1, FMNL3, GMCL1P2, OR2L9P, RAMP2, CNTNAP3, ZNF355P, CNOT6L, ZNF570, CEP85L, RAB38, DENND1B, B3GLCT, ANKRD34A, AC012314.19
